Organism: Pseudomonas aeruginosa PAO1
Source: Gene Ontology annotations
Aspect: biological process
Evidence codes: IEA electronic annotation

Genes annotated directly (1):
- minC (septum formation inhibitor): involved in, IEA

Further genes annotated to more specific terms (1):
minE

GO term: regulation of cell cycle
Any process that modulates the rate or extent of progression through the cell cycle.
Identifier: GO:0051726
Synonyms: cell cycle modulation; cell cycle regulation; control of cell cycle progression; modulation of cell cycle progression; regulation of cell cycle progression; regulation of progression through cell cycle
Parent terms: is a regulation of cellular process
Regulates: regulates cell cycle
Child terms with annotated genes: regulation of cell cycle process (2)
